Cartilage Diseases
Homo sapiens, Harmonizome dataset CTD Gene-Disease Associations

Link: http://ctdbase.org/detail.go?type=disease&acc=MESH:D002357
Set type: disease
Association: gene-disease associations by manual literature curation
Measurement: association by literature curation

Genes (31):
- FGF14 (fibroblast growth factor 14)
- NPPC (natriuretic peptide C)
- COL11A2 (collagen type XI alpha 2 chain)
- EDN1 (endothelin 1)
- IL6 (interleukin 6)
- SRC (SRC proto-oncogene, non-receptor tyrosine kinase)
- TNF (tumor necrosis factor)
- IFNG (interferon gamma)
- IL1B (interleukin 1 beta)
- CTNNB1 (catenin beta 1)
- BAX (BCL2 associated X, apoptosis regulator)
- FSHB (follicle stimulating hormone subunit beta)
- MMP1 (matrix metallopeptidase 1)
- CFTR (CF transmembrane conductance regulator)
- G6PD (glucose-6-phosphate dehydrogenase)
- MCL1 (MCL1 apoptosis regulator, BCL2 family member)
- AKT1 (AKT serine/threonine kinase 1)
- CDKN1A (cyclin dependent kinase inhibitor 1A)
- LHB (luteinizing hormone subunit beta)
- CASP3 (caspase 3)
- CCNE1 (cyclin E1)
- CALR (calreticulin)
- ABCB1 (ATP binding cassette subfamily B member 1)
- TP53 (tumor protein p53)
- ALB (albumin)
- CASP8 (caspase 8)
- VCAM1 (vascular cell adhesion molecule 1)
- GPT (glutamic--pyruvic transaminase)
- MMP3 (matrix metallopeptidase 3)
- BCL2 (BCL2 apoptosis regulator)
- HSPD1 (heat shock protein family D (Hsp60) member 1)
